# nonfunctional rRNA decay (GO:0070651)

Organism: Homo sapiens
Source: miEAA, GO Annotations indirect mature

microRNAs (18):
- hsa-miR-6509-5p
- hsa-miR-6875-3p
- hsa-miR-561-3p
- hsa-miR-16-5p
- hsa-miR-221-3p
- hsa-miR-4999-3p
- hsa-miR-25-3p
- hsa-miR-331-5p
- hsa-miR-4659b-3p
- hsa-miR-6768-5p
- hsa-miR-34c-3p
- hsa-miR-6826-3p
- hsa-miR-4778-3p
- hsa-miR-3127-3p
- hsa-miR-4659a-3p
- hsa-miR-548ao-3p
- hsa-miR-6756-3p
- hsa-miR-6832-3p
